Relations of Homo sapiens SMG6 in curated interaction databases, through Pathway Commons

SMG6 interacts with AGO1 (BioGRID) [PMID 29395067]; AGO2 (BioGRID) [PMID 29395067]; ANAPC15 (BioGRID) [PMID 33961781]; ANKHD1 (BioGRID) [PMID 29395067]; AP2A1 (BioGRID) [PMID 29395067]; ATXN2 (BioGRID) [PMID 29395067]; BCR (BioGRID) [PMID 29395067]; BMI1 (IntAct) [PMID 34316702]; BRIX1 (BioGRID) [PMID 29395067]; C2orf68 (IntAct/BioGRID) [PMID 26186194, 28514442, 33961781]; CAMK2A (BioGRID) [PMID 33961781]; CASP6 (IntAct) [PMID 32814053]; CBX3 (IntAct) [PMID 21888893]; CCDC138 (BioGRID) [PMID 29395067]; CEP131 (BioGRID) [PMID 29395067]; CEP192 (BioGRID) [PMID 29395067]; CNOT1 (BioGRID) [PMID 29395067]; CNOT3 (BioGRID) [PMID 29395067]; CSNK2B (BioGRID) [PMID 33961781, 35271311]; CSPP1 (BioGRID) [PMID 29395067]; DKC1 (BioGRID) [PMID 35831314]; DNAJA1 (BioGRID) [PMID 29395067]; DNAJA2 (BioGRID) [PMID 29395067]; EIF4A3 (BioGRID) [PMID 35831314]; EIF4ENIF1 (BioGRID) [PMID 29395067].
SMG6 interacts with EIF4G2 (BioGRID) [PMID 29395067]; ESR1 (IntAct/BioGRID) [PMID 31527615]; FAM221B (IntAct/BioGRID) [PMID 28514442, 33961781]; FXR1 (BioGRID) [PMID 29395067]; GTPBP1 (BioGRID) [PMID 29395067]; HAO2 (IntAct/BioGRID) [PMID 28514442, 33961781]; HBB (BioGRID) [PMID 21145460]; HDAC8 (BioGRID) [PMID 16809764]; HIP1 (IntAct) [PMID 32814053]; HNRNPL (BioGRID) [PMID 28611215]; IBTK (BioGRID) [PMID 29395067]; KIF20A (BioGRID) [PMID 31586073]; LAMP2 (IntAct) [PMID 32814053]; LINC02910 (BioGRID) [PMID 33961781]; LPIN3 (IntAct/BioGRID) [PMID 28514442, 33961781]; MAGOH (BioGRID) [PMID 20930030]; MAGOHB (BioGRID) [PMID 35831314]; MEOX2 (BioGRID) [PMID 32296183]; METTL14 (BioGRID) [PMID 36597993]; MPHOSPH9 (BioGRID) [PMID 29395067]; MYCN (BioGRID) [PMID 35013218]; NEK4 (IntAct/BioGRID) [PMID 25798074]; NHP2 (BioGRID) [PMID 35831314]; OFD1 (BioGRID) [PMID 29395067]; PABPC1 (BioGRID) [PMID 20930030].
SMG6 interacts with PHB1 (IntAct/BioGRID) [PMID 30021884]; PLEKHA4 (BioGRID) [PMID 31091453]; PPP1CC (IntAct/BioGRID) [PMID 21382349]; PPP1R13B (BioGRID) [PMID 29395067]; PRPF40A (IntAct) [PMID 32814053]; PRRC2A (BioGRID) [PMID 29395067]; PRRC2B (BioGRID) [PMID 29395067]; PRRC2C (BioGRID) [PMID 29395067]; PSENEN (BioGRID) [PMID 33961781]; PSG1 (IntAct/BioGRID) [PMID 26186194, 28514442, 33961781]; RAN (IntAct) [PMID 32814053]; RBM8A (BioGRID) [PMID 20930030, 35831314]; RC3H2 (BioGRID) [PMID 29395067]; RIGI (BioGRID) [PMID 32513696]; RMDN3 (BioGRID) [PMID 32877691]; RTKN2 (BioGRID) [PMID 29395067]; SMG1 (BioGRID) [PMID 29395067]; SMG5 (BioGRID/HPRD) [PMID 12699629, 20930030, 29395067]; SMG7 (BioGRID) [PMID 20930030, 29395067]; SOX2 (IntAct/BioGRID) [PMID 23667531]; SPATA1 (IntAct/BioGRID) [PMID 28514442]; SRSF1 (BioGRID) [PMID 35831314]; TDRD3 (BioGRID) [PMID 29395067]; TERT (IntAct/BioGRID/HPRD) [PMID 12699629, 22011238]; THRAP3 (BioGRID) [PMID 35831314].
SMG6 interacts with TOP3B (BioGRID) [PMID 29395067, 35748872]; TRIM25 (BioGRID) [PMID 29117863]; UCK1 (BioGRID) [PMID 29395067]; UPF1 (BIND/IntAct/BioGRID) [PMID 15721257, 20930030, 21145460, 29395067, 35831314]; UPF2 (BioGRID) [PMID 35831314]; UPF3B (BioGRID) [PMID 20930030, 35831314]; WRAP53 (BioGRID) [PMID 35831314]; XRN1 (BioGRID) [PMID 29395067]; YTHDF2 (BioGRID) [PMID 29395067]; YTHDF3 (BioGRID) [PMID 29395067]; ZRANB1 (BioGRID) [PMID 35944360].
SMG6 is in a complex with DKC1 (CORUM) [PMID 19179534]; GAR1 (CORUM) [PMID 19179534]; NHP2 (CORUM) [PMID 19179534]; NOP10 (CORUM) [PMID 19179534]; TERT (CORUM) [PMID 19179534]; WRAP53 (CORUM) [PMID 19179534].